Alveolar rhabdomyosarcoma
Homo sapiens, Human Phenotype Ontology gene annotations

Identifier: HP:0006779
Parent terms: is a Rhabdomyosarcoma

Genes with this phenotype in their diseases (5):
- PAX7 (paired box 7): alveolar rhabdomyosarcoma (OMIM:268220)
- FOXO1 (forkhead box O1): alveolar rhabdomyosarcoma (OMIM:268220)
- PAX3 (paired box 3): alveolar rhabdomyosarcoma (OMIM:268220)
- KEAP1 (kelch like ECH associated protein 1): Familial multinodular goiter (ORPHA:276399, very rare)
- DICER1 (dicer 1, ribonuclease III): Familial multinodular goiter (ORPHA:276399, very rare)
